cellular response to tert-butyl hydroperoxide
Mus musculus, Gene Ontology annotations

Any process that results in a change in state or activity of a cell (in terms of movement, secretion, enzyme production, gene expression, etc.) as a result of a tert-butyl hydroperoxide (t-BOOH) stimulus.

Identifier: GO:0072736
Synonyms: cellular response to 2-methyl-prop-2-yl-hydroperoxide; cellular response to t-BOOH
Parent terms: is a cellular response to alkyl hydroperoxide; is a response to tert-butyl hydroperoxide
Aspect: biological process
Evidence codes: IEA electronic annotation; ISO sequence orthology

Genes annotated directly (1):
- Sin3a (SIN3 transcription regulator family member A): involved in, ISO; IEA
